Organism: Caenorhabditis elegans
Source: WormEnrichr library Coexpression Predicted GO Cellular Component 2018
Set type: genes predicted for the term from their co-expression with genes already linked to it

Genes (145):
- ptc-3 (Protein patched homolog 3)
- dgat-2 (Acyltransferase)
- act-5 (Actin)
- tax-6 (Serine/threonine-protein phosphatase 2B catalytic subunit)
- lec-5 (Galectin)
- dhp-1 (Dihydropyrimidinase 1)
- sma-5 (Mitogen-activated protein kinase sma-5;Protein kinase domain-containing protein)
- ceh-18 (Homeobox protein ceh-18;POU domain protein)
- nep-17 (Peptidase_M13_N domain-containing protein)
- gas-1 (putative NADH dehydrogenase)
- Y105C5A.24 (Protein kinase domain-containing protein)
- dapk-1 (Death-associated protein kinase dapk-1;non-specific serine/threonine protein kinase)
- K02D10.1 (Glycerol-3-phosphate phosphatase;Putative NipSnap protein K02D10.1)
- F56F10.1 (Putative serine protease F56F10.1)
- F58A6.1 (Delta(3,5)-Delta(2,4)-dienoyl-CoA isomerase, mitochondrial)
- aagr-1 (P-type domain-containing protein)
- smp-2 (Sema domain-containing protein)
- ges-1 (Gut esterase 1)
- Y70G10A.3 (Solute carrier organic anion transporter family member)
- pmt-1 (Phosphoethanolamine N-methyltransferase 1)
- pgp-9 (P-GlycoProtein related)
- pho-1 (Intestinal acid phosphatase)
- asg-2 (putative ATP synthase subunit g 2, mitochondrial)
- cpz-1 (Cathepsin Z-1)
- vha-5 (V-type proton ATPase 116 kDa subunit a 2)
- mxl-3 (Protein mxl-3)
- eppl-1 (Ethanolamine-phosphate phospho-lyase homolog 1)
- ZC190.4 (SAM domain-containing protein)
- ech-8 (Enoyl-CoA Hydratase)
- Y32F6B.1 (Solute carrier organic anion transporter family member)
- csq-1 (Calsequestrin)
- nhr-80 (Nuclear hormone receptor family member nhr-80)
- hacl-1 (2-hydroxyacyl-CoA lyase)
- dhs-3 (Protein dhs-3)
- haf-9 (ABC-type antigen peptide transporter)
- lev-11 (Levamisole resistant protein 11;Tropomyosin;Tropomyosin isoforms a/b/d/f;Tropomyosin isoforms c/e)
- aman-3 (Alpha-mannosidase)
- pacs-1 (Phosphofurin acidic cluster sorting protein 2)
- prx-13 (Peroxisomal membrane protein PEX13)
- clh-1 (CBS domain-containing protein)
- vha-16 (V-type proton ATPase subunit)
- maoc-1 (MaoC-like domain-containing protein)
- prx-5 (TPR_REGION domain-containing protein)
- nhr-8 (Nuclear hormone receptor family member nhr-8)
- aagr-2 (P-type domain-containing protein)
- gsnl-1 (Gelsolin-like protein 1)
- argn-1 (Arginase)
- bar-1 (Beta-catenin/armadillo-related protein 1)
- ctl-2 (Peroxisomal catalase 1)
- prdh-1 (Proline dehydrogenase 1, mitochondrial)
- R11F4.1 (putative glycerol kinase)
- best-14 (Bestrophin homolog 14)
- tpi-1 (Triosephosphate isomerase)
- acox-1.6 (Acyl-coenzyme A oxidase)
- nep-22 (Neprilysin)
- smd-1 (S-adenosylmethionine decarboxylase beta chain)
- pcp-4 (Prolyl Carboxy Peptidase like)
- gpd-2 (Glyceraldehyde-3-phosphate dehydrogenase 2)
- anmt-2 (Nicotinamide N-methyltransferase)
- T20B3.1 (Choline/carnitine acyltransferase domain-containing protein)
- dhs-28 (Ketoreductase domain-containing protein)
- sgk-1 (Serine/threonine-protein kinase sgk-1)
- bgal-2 (Glycoside hydrolase 35 catalytic domain-containing protein)
- ets-9 (ETS domain-containing protein)
- dod-19 (Downstream Of DAF-16 (regulated by DAF-16);GH131_N domain-containing protein;IgGFc_binding domain-containing protein)
- gst-42 (putative maleylacetoacetate isomerase)
- asb-2 (ATP synthase F(0) complex subunit B2, mitochondrial)
- C18B2.5 (G domain-containing protein)
- trak-1 (HAP1 N-terminal domain-containing protein)
- nhr-69 (Nuclear hormone receptor family member nhr-69)
- sir-2.2 (NAD-dependent protein deacylase sir-2.2)
- tmem-135 (Transmembrane protein 135 homolog)
- hpd-1 (4-hydroxyphenylpyruvate dioxygenase)
- acox-3 (Acyl-coenzyme A oxidase acox-3)
- cpt-2 (Calponin-homology (CH) domain-containing protein;Choline/carnitine acyltransferase domain-containing protein)
- gcst-1 (Aminomethyltransferase)
- C29F3.7 (CUB-like domain-containing protein)
- adah-1 (adenosine deaminase)
- tre-3 (Trehalase)
- lin-18 (Inactive tyrosine-protein kinase RYK)
- maph-1.1 (Microtubule-associated protein homolog maph-1.1)
- pgm-2 (PGM_PMM_I domain-containing protein;Phosphoglucomutase-2)
- mecr-2 (Enoyl-)
- Y51A2D.13 (PLD phosphodiesterase domain-containing protein)
- atn-1 (Alpha-actinin, sarcomeric)
- mans-2 (Mannosyl-oligosaccharide 1,2-alpha-mannosidase mans-2)
- F25E2.3 (Acyl-CoA thioesterase II)
- klp-4 (Kinesin motor domain-containing protein)
- asp-3 (Aspartic protease 3)
- pcp-2 (Peptidase S28)
- klf-1 (Kruppel-like factor 1)
- Y38F2AR.12 (5-oxoprolinase;Hydantoinase B/oxoprolinase domain-containing protein)
- F32H5.1 (Peptidase C1A papain C-terminal domain-containing protein)
- gta-1 (putative 4-aminobutyrate aminotransferase, mitochondrial)
- fut-1 (Alpha-(1,3)-fucosyltransferase fut-1)
- vha-11 (V-type proton ATPase subunit C)
- itr-1 (Inositol 1,4,5-trisphosphate receptor itr-1)
- alp-1 (LIM zinc-binding domain-containing protein;PDZ and LIM domain protein Zasp)
- anmt-3 (Nicotinamide N-methyltransferase-like)
- nlt-1 (Non-specific lipid-transfer protein-like 1)
- amt-4 (Ammonium transporter)
- sdha-1 (Succinate dehydrogenase)
- ets-4 (Transcription factor ets-4)
- cpz-2 (cathepsin X)
- gpd-3 (Glyceraldehyde-3-phosphate dehydrogenase 3)
- daf-22 (Non-specific lipid-transfer protein-like 2)
- ifb-2 (Intermediate filament protein ifb-2)
- ctsa-2 (Carboxypeptidase)
- ctl-1 (Catalase-2)
- acl-7 (Phospholipid/glycerol acyltransferase domain-containing protein)
- pqm-1 (Zinc finger transcription factor pqm-1)
- haf-4 (ABC-type antigen peptide transporter)
- hpo-6 (CUB_2 domain-containing protein)
- acox-1.4 (Acyl-coenzyme A oxidase acox-1.4)
- mdh-1 (Malate dehydrogenase, cytoplasmic)
- asm-2 (Sphingomyelin phosphodiesterase 2)
- F54E2.1 (CUB_2 domain-containing protein)
- fozi-1 (Formin-homology and zinc finger domains protein 1)
- gldc-1 (Glycine cleavage system P protein)
- acox-1.1 (Acyl-coenzyme A oxidase acox-1.1)
- tba-4 (Tubulin alpha chain)
- kmo-1 (Kynurenine 3-monooxygenase)
- got-1.2 (Aspartate aminotransferase, cytoplasmic)
- B0395.3 (Choline/carnitine acyltransferase domain-containing protein)
- exc-15 (NADP-dependent oxidoreductase domain-containing protein)
- ncr-1 (NPC intracellular cholesterol transporter 1 homolog 1)
- sma-10 (Leucine-rich repeats and immunoglobulin-like domains protein sma-10)
- R09F10.1 (Papain family cysteine protease)
- fard-1 (Fatty acyl-CoA reductase)
- vha-6 (V-type proton ATPase 116 kDa subunit a 3)
- kgb-1 (GLH-binding kinase 1)
- C34H4.1 (Amine oxidase)
- ctsa-3.1 (Serine carboxypeptidase ctsa-3.1)
- R07E3.1 (Papain family cysteine protease;Pept_C1 domain-containing protein)
- saeg-1 (Suppressor of activated egl-4 protein 1)
- fshr-1 (G-protein coupled receptors family 1 profile domain-containing protein)
- C15B12.1 (Putative sarcosine oxidase)
- hmit-1.3 (Proton myo-inositol cotransporter hmit-1.3)
- bcat-1 (Branched-chain-amino-acid aminotransferase, cytosolic)
- pcp-3 (Peptidase S28)
- lonp-2 (Lon protease homolog 2, peroxisomal)
- C26B9.5 (Serine protease K12H4.7)
- mrp-1 (ABC-type glutathione-S-conjugate transporter)
- Y16B4A.2 (Carboxypeptidase)
- fat-6 (Delta(9)-fatty-acid desaturase fat-6)

Gene list: peroxisome (GO:0005777)
